hiv
Homo sapiens, Enrichr library OMIM Expanded

Set type: genes associated with a disease
Resource: http://www.omim.org/downloads

Genes (86):
- ADCY1 (adenylate cyclase 1)
- ADCY2 (adenylate cyclase 2)
- ADCY5 (adenylate cyclase 5)
- ADORA2A (adenosine A2a receptor)
- ADRB2 (adrenoceptor beta 2)
- AHR (aryl hydrocarbon receptor)
- AIP (AHR interacting HSP90 co-chaperone)
- AKAP13 (A-kinase anchoring protein 13)
- APC (APC regulator of Wnt signaling pathway)
- ARHGEF4 (Rho guanine nucleotide exchange factor 4)
- ARNT (aryl hydrocarbon receptor nuclear translocator)
- AXIN2 (axin 2)
- BUB1 (BUB1 mitotic checkpoint serine/threonine kinase)
- CAV1 (caveolin 1)
- CAV3 (caveolin 3)
- CCL2 (C-C motif chemokine ligand 2)
- CCL3 (C-C motif chemokine ligand 3)
- CCL3L1 (C-C motif chemokine ligand 3 like 1)
- CCL5 (C-C motif chemokine ligand 5)
- CCND1 (cyclin D1)
- CCR2 (C-C motif chemokine receptor 2)
- CCR5 (C-C motif chemokine receptor 5)
- CD209 (CD209 molecule)
- CDK1 (cyclin dependent kinase 1)
- CDX2 (caudal type homeobox 2)
- CEBPA (CCAAT enhancer binding protein alpha)
- CGA (glycoprotein hormones, alpha polypeptide)
- CREB1 (cAMP responsive element binding protein 1)
- CREBBP (CREB binding lysine acetyltransferase)
- CRHR1 (corticotropin releasing hormone receptor 1)
- CSNK2A1 (casein kinase 2 alpha 1)
- CSNK2A2 (casein kinase 2 alpha 2)
- CTBP1 (C-terminal binding protein 1)
- CTNNB1 (catenin beta 1)
- CXCR2 (C-X-C motif chemokine receptor 2)
- DRD1 (dopamine receptor D1)
- DRD2 (dopamine receptor D2)
- EGFR (epidermal growth factor receptor)
- EP300 (EP300 lysine acetyltransferase)
- FOS (Fos proto-oncogene, AP-1 transcription factor subunit)
- FUS (FUS DNA/RNA binding protein)
- GIPC1 (GIPC PDZ domain containing family member 1)
- GNAI2 (G protein subunit alpha i2)
- GNAQ (G protein subunit alpha q)
- GNAS (GNAS complex locus)
- GTF2B (general transcription factor IIB)
- HDAC2 (histone deacetylase 2)
- HMGA2 (high mobility group AT-hook 2)
- HNF1A (HNF1 homeobox A)
- HNF1B (HNF1 homeobox B)
- HNF4A (hepatocyte nuclear factor 4 alpha)
- HSP90AA1 (heat shock protein 90 alpha family class A member 1)
- IGF1R (insulin like growth factor 1 receptor)
- IL10 (interleukin 10)
- IQGAP1 (IQ motif containing GTPase activating protein 1)
- JAK1 (Janus kinase 1)
- JAK2 (Janus kinase 2)
- KPNA2 (karyopherin subunit alpha 2)
- LHB (luteinizing hormone subunit beta)
- LHCGR (luteinizing hormone/choriogonadotropin receptor)
- MEN1 (menin 1)
- NCOR2 (nuclear receptor corepressor 2)
- NFKB1 (nuclear factor kappa B subunit 1)
- NHERF1 (NHERF family PDZ scaffold protein 1)
- NR2F1 (nuclear receptor subfamily 2 group F member 1)
- OPRD1 (opioid receptor delta 1)
- PIK3R1 (phosphoinositide-3-kinase regulatory subunit 1)
- PLAG1 (PLAG1 zinc finger)
- POU2F1 (POU class 2 homeobox 1)
- PPARA (peroxisome proliferator activated receptor alpha)
- PPP2CA (protein phosphatase 2 catalytic subunit alpha)
- PRKACA (protein kinase cAMP-activated catalytic subunit alpha)
- PTGIR (prostaglandin I2 receptor)
- PTK2 (protein tyrosine kinase 2)
- PTPN13 (protein tyrosine phosphatase non-receptor type 13)
- PTPRK (protein tyrosine phosphatase receptor type K)
- PTPRU (protein tyrosine phosphatase receptor type U)
- RELA (RELA proto-oncogene, NF-kB subunit)
- RGS18 (regulator of G protein signaling 18)
- SMAD1 (SMAD family member 1)
- STAT3 (signal transducer and activator of transcription 3)
- TFAP2A (transcription factor AP-2 alpha)
- THRA (thyroid hormone receptor alpha)
- TSHB (thyroid stimulating hormone subunit beta)
- TSHR (thyroid stimulating hormone receptor)
- VIPR1 (vasoactive intestinal peptide receptor 1)
